Organism: Drosophila melanogaster
Source: FlyEnrichr library GO Biological Process GeneRIF
Set type: genes linked to the term through PubMed papers that mention both

Genes (9):
- Abd-B (Abdominal B)
- dsx (doublesex)
- Ilp2 (Insulin-like peptide 2)
- Ilp3 (Insulin-like peptide 3)
- Ilp5 (Insulin-like peptide 5)
- Obp69a (Odorant-binding protein 69a)
- Or65a (Odorant receptor 65a)
- pain (painless)
- SP (Sex Peptide)

Gene set: regulation of female receptivity (GO:0045924)
